Relations of Homo sapiens PLEKHH2 in curated interaction databases, through Pathway Commons

PLEKHH2 interacts with CALM1 (BioGRID) [PMID 35271311]; CALM2 (BioGRID) [PMID 35271311]; CALM3 (BioGRID) [PMID 35271311]; DYNLL1 (BioGRID) [PMID 35271311]; DYNLL2 (BioGRID) [PMID 35271311]; ENTHD1 (BioGRID) [PMID 33961781]; EVL (BioGRID) [PMID 33961781]; FAM120C (BioGRID) [PMID 29395067]; FBXW11 (BioGRID) [PMID 25900982]; LPXN (IntAct/BioGRID) [PMID 25416956, 28514442, 33961781]; LYN (BioGRID) [PMID 23503679]; MKRN2 (BioGRID) [PMID 29395067]; MYC (BioGRID) [PMID 35013218]; MYCN (BioGRID) [PMID 35013218]; PRKN (BioGRID) [PMID 35256949]; PRNP (BioGRID) [PMID 36543142]; PXN (IntAct/BioGRID) [PMID 32296183, 34079125]; TGFB1I1 (IntAct) [PMID 22832517].